Organism: Schizosaccharomyces pombe
Source: Gene Ontology annotations
Aspect: molecular function
Evidence codes: IDA direct assay

Genes annotated directly (1):
- thi9: enables, IDA (part of thiamine import across plasma membrane) PMID:18201975

GO term: high-affinity thiamine:proton symporter activity
Enables the transfer of a solute or solutes from one side of a membrane to the other according to the reaction: thiamine(out) + H+(out) = thiamine(in) + H+(in). In high-affinity transport the transporter is able to bind the solute even if it is only present at very low concentrations.
Identifier: GO:0034216
Synonyms: high affinity thiamin:hydrogen symporter activity; high-affinity thiamin:hydrogen symporter activity; high-affinity thiamin:proton symporter activity; high-affinity thiamine:hydrogen symporter activity
Parent terms: is a thiamine:proton symporter activity
